microRNA set: depyrimidination (GO:0045008)
Species: Homo sapiens
Database: miEAA, GO Annotations indirect mature

microRNAs (141):
- hsa-miR-5092
- hsa-miR-19a-3p
- hsa-miR-4686
- hsa-miR-1226-3p
- hsa-miR-4761-3p
- hsa-miR-4516
- hsa-miR-204-3p
- hsa-miR-146b-5p
- hsa-miR-3160-5p
- hsa-miR-3166
- hsa-miR-1207-5p
- hsa-miR-6833-5p
- hsa-miR-451b
- hsa-miR-4289
- hsa-miR-4728-5p
- hsa-miR-615-3p
- hsa-miR-28-5p
- hsa-miR-1277-5p
- hsa-miR-1252-5p
- hsa-miR-6076
- hsa-miR-196a-5p
- hsa-miR-3153
- hsa-miR-4530
- hsa-miR-320a-3p
- hsa-miR-98-5p
- hsa-miR-1207-3p
- hsa-miR-4712-3p
- hsa-miR-1271-5p
- hsa-miR-6835-3p
- hsa-miR-6878-5p
- hsa-miR-6770-5p
- hsa-miR-142-5p
- hsa-miR-532-3p
- hsa-miR-6838-5p
- hsa-miR-6722-3p
- hsa-miR-6505-3p
- hsa-miR-92a-3p
- hsa-miR-146a-5p
- hsa-miR-1909-3p
- hsa-miR-199a-5p
- hsa-miR-2116-3p
- hsa-miR-6828-5p
- hsa-miR-766-3p
- hsa-miR-4771
- hsa-miR-182-5p
- hsa-miR-1911-5p
- hsa-miR-190a-3p
- hsa-miR-1260b
- hsa-miR-486-3p
- hsa-miR-6787-3p
- hsa-miR-26a-5p
- hsa-miR-3184-3p
- hsa-miR-6845-3p
- hsa-miR-96-5p
- hsa-miR-34c-5p
- hsa-miR-6831-5p
- hsa-miR-149-3p
- hsa-miR-3927-3p
- hsa-miR-4693-3p
- hsa-miR-3646
- hsa-miR-4662a-3p
- hsa-miR-15a-5p
- hsa-miR-298
- hsa-miR-4650-3p
- hsa-miR-651-3p
- hsa-miR-6735-5p
- hsa-miR-215-5p
- hsa-miR-6883-5p
- hsa-miR-4779
- hsa-miR-125a-5p
- hsa-miR-335-5p
- hsa-miR-5703
- hsa-miR-5590-3p
- hsa-miR-7106-5p
- hsa-miR-765
- hsa-miR-6785-5p
- hsa-miR-6888-5p
- hsa-miR-4668-5p
- hsa-miR-6079
- hsa-miR-3175
- hsa-miR-16-5p
- hsa-miR-29c-3p
- hsa-miR-5011-5p
- hsa-miR-922
- hsa-miR-183-5p
- hsa-miR-4436b-3p
- hsa-miR-6507-3p
- hsa-miR-125b-5p
- hsa-miR-6879-5p
- hsa-miR-6733-5p
- hsa-miR-6824-5p
- hsa-miR-497-5p
- hsa-miR-671-5p
- hsa-miR-634
- hsa-miR-4713-5p
- hsa-miR-3682-5p
- hsa-miR-499b-5p
- hsa-miR-29a-3p
- hsa-miR-3148
- hsa-miR-6721-5p
- hsa-miR-617
- hsa-miR-4763-3p
- hsa-miR-500a-5p
- hsa-miR-20a-3p
- hsa-miR-192-5p
- hsa-miR-4422
- hsa-miR-3169
- hsa-miR-3671
- hsa-miR-4515
- hsa-miR-193b-3p
- hsa-miR-6797-3p
- hsa-miR-1178-5p
- hsa-miR-124-3p
- hsa-miR-424-5p
- hsa-miR-29b-3p
- hsa-miR-4427
- hsa-miR-150-5p
- hsa-miR-93-5p
- hsa-miR-486-5p
- hsa-miR-196b-5p
- hsa-miR-19b-3p
- hsa-miR-3190-3p
- hsa-miR-4639-3p
- hsa-miR-4646-5p
- hsa-miR-129-2-3p
- hsa-miR-6739-5p
- hsa-miR-195-5p
- hsa-miR-7843-5p
- hsa-miR-7110-3p
- hsa-miR-1273h-3p
- hsa-miR-4752
- hsa-miR-493-5p
- hsa-miR-8078
- hsa-miR-4632-5p
- hsa-miR-1252-3p
- hsa-miR-6825-5p
- hsa-miR-24-3p
- hsa-miR-6783-5p
- hsa-miR-15b-5p
- hsa-miR-7153-5p
- hsa-miR-4434
